positive regulation of mitochondrion organization
Mus musculus, miEAA, miRPathDB GO Biological process mature

microRNAs (1):
mmu-miR-16-5p
